# Root_tip

Organism: Homo sapiens
Source: Enrichr library Jensen TISSUES
Set type: genes or proteins expressed in a tissue or cell type
Resource: http://tissues.jensenlab.org/

Genes (52):
ADH4, AGPS, APEX1, ATAD1, CALM1, CALM2, CALM3, COPRS, DNAJC22, EIF3H, GATB, GDPGP1, GPSM2, GUSB, H1-8, H4C1, H4C11, H4C12, H4C13, H4C14, H4C15, H4C16, H4C2, H4C3, H4C4,
H4C5, H4C6, H4C8, H4C9, HAL, HBS1L, IZUMO1R, KHDRBS2, LBX1, MDN1, MMRN1, NAA15, NMUR2, NOA1, PRADC1, PRINS, PTGDR, SLC15A4, SLC20A1, SPRN, STPG1, TCF20, TERF1, TNFRSF10B, TRPC4AP,
TRPT1, XK
